Organism: Drosophila melanogaster
Source: Alliance of Genome Resources disease annotations
Evidence codes: IEA electronic annotation

Associated genes (6):
- CAH8 (Carbonic anhydrase 8): implicated via orthology, IEA based on CA8 (Hsa), Ca8 (Mmu)
- CAH6 (Carbonic anhydrase 6): implicated via orthology, IEA based on Ca8 (Mmu)
- CAH5 (Carbonic anhydrase 5): implicated via orthology, IEA based on Ca8 (Mmu)
- CAH7 (Carbonic anhydrase 7): implicated via orthology, IEA based on Ca8 (Mmu)
- CAH9 (Carbonic anhydrase 9): implicated via orthology, IEA based on Ca8 (Mmu)
- CAH16 (Carbonic anhydrase 16): implicated via orthology, IEA based on Ca8 (Mmu)

Disease: autosomal recessive spinocerebellar ataxia 34
An autosomal recessive cerebellar ataxia that has material basis in homozygous mutation in the CA8 gene on chromosome 8q12.1.
Identifier: DOID:0070558
Synonyms: CAMRQ3; CAMRQ syndrome 3; cerebellar ataxia and mental retardation with or without quadrupedal locomotion 3; cerebellar ataxia, impaired intellectual development, and dysequilibrium syndrome 3; CEREBELLAR ATAXIA, INTELLECTUAL DISABILITY, AND DYSEQUILIBRIUM SYNDROME 3; cerebellar ataxia, mental retardation, and disequilibrium syndrome 3
Parent terms: is a autosomal recessive cerebellar ataxia; is a cerebellar ataxia, impaired intellectual development, and dysequilibrium syndrome
